# Phelan-McDermid syndrome due to SHANK3 mutation

Organism: Homo sapiens
Source: Orphanet rare diseases and associated genes

Associated genes (1):
- SHANK3 (SH3 and multiple ankyrin repeat domains 3): disease-causing germline mutation(s) (loss of function), PMID:30537371 PMID:20385823

Identifier: ORPHA:662172
Parent terms: is a Phelan-McDermid syndrome
